dUMP biosynthetic process
Caenorhabditis elegans, Gene Ontology annotations

The chemical reactions and pathways resulting in the formation of dUMP, deoxyuridine monophosphate (2'-deoxyuridine 5'-phosphate).

Identifier: GO:0006226
Synonyms: dUMP anabolism; dUMP biosynthesis; dUMP formation; dUMP synthesis
Parent terms: is a pyrimidine deoxyribonucleoside monophosphate biosynthetic process; is a pyrimidine deoxyribonucleotide biosynthetic process; is a dUMP metabolic process
Aspect: biological process
Evidence codes: IBA biological aspect of ancestor

Genes annotated directly (1):
- ZK643.2 (putative deoxycytidylate deaminase): involved in, IBA
